Hypermagnesiuria
Homo sapiens, Human Phenotype Ontology gene annotations

An increased concentration of magnesium the urine.

Identifier: HP:0012608
Parent terms: is a Abnormal urine magnesium concentration

Genes with this phenotype in their diseases (5):
- GNA11 (G protein subunit alpha 11): Autosomal dominant hypocalcemia (ORPHA:428, frequent)
- CASR (calcium sensing receptor): Autosomal dominant hypocalcemia (ORPHA:428, frequent)
- CLDN19 (claudin 19): renal hypomagnesemia 5 with ocular involvement (OMIM:248190, 12/12)
- CLDN16 (claudin 16): renal hypomagnesemia 3 (OMIM:248250, 43/45)
- RRAGD (Ras related GTP binding D): Kidney tubulopathy-dilated cardiomyopathy syndrome (ORPHA:73224, very frequent)
